negative regulation of cholesterol storage
Homo sapiens, Harmonizome dataset GO Biological Process Annotations 2025

Any process that decreases the rate or extent of cholesterol storage. Cholesterol storage is the accumulation and maintenance in cells or tissues of cholesterol, cholest-5-en-3 beta-ol, the principal sterol of vertebrates and the precursor of many steroids, including bile acids and steroid hormones. (Gene Ontology, GO_0010887)

Link: http://amigo.geneontology.org/amigo/term/GO:0010887
Set type: biological process
Association: gene-biological process associations from curated gene annotations
Measurement: association by literature curation

Genes (10):
- ABCG1 (ATP binding cassette subfamily G member 1)
- TTC39B (tetratricopeptide repeat domain 39B)
- NR1H3 (nuclear receptor subfamily 1 group H member 3)
- PPARA (peroxisome proliferator activated receptor alpha)
- PPARD (peroxisome proliferator activated receptor delta)
- PPARG (peroxisome proliferator activated receptor gamma)
- TREM2 (triggering receptor expressed on myeloid cells 2)
- ABCA1 (ATP binding cassette subfamily A member 1)
- CES1 (carboxylesterase 1)
- NR1H2 (nuclear receptor subfamily 1 group H member 2)
